microRNA set: Cd22
Species: Mus musculus
Database: miEAA, miRTarBase mature

microRNAs (3):
mmu-miR-3110-5p, mmu-miR-5125, mmu-miR-5108
